# usp1

Organism: Homo sapiens
Source: Harmonizome dataset GeneRIF Biological Term Annotations
Set type: biological term
Association: gene-biological term associations from literature-supported statements describing functions of genes
Measurement: association by literature curation

ubiquitin specific peptidase 1. This gene encodes a member of the ubiquitin-specific processing (UBP) family of proteases that is a deubiquitinating enzyme (DUB) with His and Cys domains. This protein is located in the cytoplasm and cleaves the ubiquitin moiety from ubiquitin-fused precursors and ubiquitinylated proteins. The protein specifically deubiquitinates a protein in the Fanconi anemia (FA) DNA repair pathway. Alternate transcriptional splice variants have been characterized. [provided by RefSeq, Jul 2008] (NCBI Entrez Gene Database, 7398)

Genes (8):
- POLK (DNA polymerase kappa)
- PCNA (proliferating cell nuclear antigen)
- PHLPP1 (PH domain and leucine rich repeat protein phosphatase 1)
- ATAD5 (ATPase family AAA domain containing 5)
- AKT1 (AKT serine/threonine kinase 1)
- USP1 (ubiquitin specific peptidase 1)
- USP12 (ubiquitin specific peptidase 12)
- WDR48 (WD repeat domain 48)
